Organism: Schizosaccharomyces pombe
Source: PomBase single-locus phenotype annotations

Genes whose perturbation gives this phenotype (1):
- cyp3 (cyclophilin family peptidyl-prolyl cis-trans isomerase Cyp3): cyp3-F129W (amino_acid_mutation, Not assayed or wild type, Enzyme assay data) PMID:14644438

Phenotype: increased cyclosporin A binding
A molecular function phenotype in which occurrence of cyclosporin A binding by a gene product (usually a protein) in a mutant is increased. The affected gene product may be encoded by the mutated gene, or by a different gene.
Identifier: FYPO:0003882
Parent terms: is a abnormal molecular function; is a binding phenotype
